# signal transduction involved in cellular response to ammonium ion

Organism: Dictyostelium discoideum
Source: Gene Ontology annotations
Aspect: biological process
Evidence codes: IGI genetic interaction

Any signal transduction that is involved in cellular response to ammonium ion.

Genes annotated directly (1):
- dhkC (HisK family protein kinase): acts upstream of or within, IGI with amtC PMID:16188250

Identifier: GO:1903831
Parent terms: is a signal transduction; part of cellular response to ammonium ion
